myosin binding
Bos taurus, Gene Ontology annotations

Binding to a myosin; myosins are any of a superfamily of molecular motor proteins that bind to actin and use the energy of ATP hydrolysis to generate force and movement along actin filaments.

Identifier: GO:0017022
Parent terms: is a cytoskeletal protein binding
Child terms with annotated genes: myosin I binding (1); myosin V binding (8); myosin light chain binding (6); myosin heavy chain binding (5); myosin II binding (4); myosin VI binding (2)
Aspect: molecular function
Evidence codes: IBA biological aspect of ancestor; IEA electronic annotation

Genes annotated directly (4):
- MYRIP (myosin VIIA and Rab interacting protein): enables, IBA; IEA
- HAP1 (huntingtin associated protein 1): enables, IBA
- TRAK2 (trafficking kinesin protein 2): enables, IBA
- ACTC1 (actin alpha cardiac muscle 1): enables, IBA

Genes annotated directly: enables, IEA (14):
ARFGEF1, CALD1, F6QSX2, GIPC1, KIRREL1, LARP6, MLPH, MYBPC1, NPHS1, RHOA, TRIM32, TRPM7, USH2A, VEZT

Further genes annotated to more specific terms (25):
- RAB6A (RAB6A, member RAS oncogene family)
- RAB3C (RAB3C, member RAS oncogene family)
- NKD2 (NKD inhibitor of WNT signaling pathway 2)
- SHROOM4 (shroom family member 4)
- PYCARD (PYD and CARD domain containing)
- LLGL1 (LLGL scribble cell polarity complex component 1)
- MYLK2 (myosin light chain kinase 2)
- RAB25 (RAB25, member RAS oncogene family)
- IQGAP3 (IQ motif containing GTPase activating protein 3)
- MYL12B (myosin, light chain 12B, regulatory)
- RAB11B (RAB11B, member RAS oncogene family)
- RAB39B (RAB39B, member RAS oncogene family)
- A0AAA9SGM6
- GSN (gelsolin)
- SPATA6L (spermatogenesis associated 6 like)
- CORO1A (coronin 1A)
- LMTK2 (lemur tyrosine kinase 2)
- RAB3A (RAB3A, member RAS oncogene family)
- A0A3Q1M4D4
- MYL12A (myosin, light chain 12A, regulatory, non-sarcomeric)
- STXBP5L (syntaxin binding protein 5L)
- SPATA6 (spermatogenesis associated 6)
- MYO19 (myosin XIX)
- RAB3B (RAB3B, member RAS oncogene family)
- CXCR4 (C-X-C motif chemokine receptor 4)
